# WAY-323486

Organism: Homo sapiens
Source: Probes & Drugs

Targets (12):
- ALDH1A1 (aldehyde dehydrogenase 1 family member A1): biochemical pActivity 4.6
- AMPC: biochemical pActivity 4.4
- CASP1 (caspase 1): biochemical pActivity 5.0
- CASP7 (caspase 7): biochemical pActivity 5.1
- GAA (alpha glucosidase): biochemical pActivity 4.6
- HPGD (15-hydroxyprostaglandin dehydrogenase): biochemical pActivity 5.4
- HSD17B10 (hydroxysteroid 17-beta dehydrogenase 10): biochemical pActivity 4.9
- KDM4E (lysine demethylase 4E): biochemical pActivity 5.15
- LEF: biochemical pActivity 5.4
- MAPT (microtubule associated protein tau): biochemical pActivity 4.75
- TGR: biochemical pActivity 4.35
- TSHR (thyroid stimulating hormone receptor): biochemical pActivity 4.4
